GO term: alanyl-tRNA aminoacylation
Species: Candida tropicalis MYA-3404
Database: Gene Ontology annotations
Description: The process of coupling alanine to alanyl-tRNA, catalyzed by alanyl-tRNA synthetase. The alanyl-tRNA synthetase is a class-II synthetases. The activated amino acid is transferred to the 3'-OH group of an alanine accetping tRNA.
Identifier: GO:0006419
Parent terms: is a tRNA aminoacylation for protein translation
Aspect: biological process
Evidence codes: IEA electronic annotation

Genes annotated directly (2):
- CTRG_03507 (putative alanine--tRNA ligase): acts upstream of or within, IEA
- ALA1 (alanine--tRNA ligase): acts upstream of or within, IEA
